Organism: Homo sapiens
Source: Enrichr library GO Biological Process 2026
Set type: genes annotated to a Gene Ontology biological process
Resource: http://www.geneontology.org/

Genes (173):
B3GALT6, FUT2, POMT1, ENTPD5, ST6GALNAC2, CHST9, FUT5, COG3, LARGE1, DDOST, ST6GALNAC1, GCNT1, TET2, KRTCAP2, TET3, GALNT12, SLC35A1, ST8SIA6, ST8SIA2, MGAT4D, EOGT, MAN2A2, C1GALT1C1, UBE2J1, POFUT3,
OSTC, FUT9, TUSC3, ALG1, SLC39A8, CHST13, GALNT11, ALG11, B4GALT1, DAD1, DPAGT1, PGM3, UGGT1, CANT1, ST8SIA5, ST8SIA1, STT3A, GCNT3, MAN1A2, CHST10, CSGALNACT2, DOLPP1, NUS1, B3GALT5, B4GALNT2,
B4GALT7, MOGS, GOLGA2, CHST11, PMM2, B3GNT5, MGAT5B, GALNT9, RPN2, ALG3, NPC1, GOLPH3, MAGT1, GALNTL5, GORAB, CHST8, TMEM258, PRKCSH, GALNT14, GALNT8, STT3B, B3GALNT2, ALG1L2, GALNT15, ST3GAL1,
FKTN, FUT3, MGAT4C, ALG6, ST3GAL6, A4GNT, MGAT4A, ST3GAL3, C20orf173, ALG13, ST3GAL5, GALNT5, FAM20B, ALG8, RXYLT1, OGA, B4GALT5, POMK, PLOD2, B3GALT2, FOXL1, OST4, BMPR1B, FUT8, FUT4,
GCNT4, GMPPB, TNIP1, GANC, GAL3ST3, LARGE2, ST3GAL4, CHST12, ST8SIA3, COG7, ST8SIA4, PLOD1, GALNT16, GALNT6, TMEM59, ST6GAL1, OGT, MGAT4B, ALG2, SLC35A4, GALNT1, ST3GAL2, POMGNT1, MGAT3, ALG9,
GALNT7, TET1, PMM1, GALNT4, GALNT17, GAL3ST1, GALNTL6, GCNT2, MAN2A1, UGGT2, FUT6, GANAB, POFUT4, ENGASE, ARFGEF1, DERL3, GAL3ST2, RFT1, SERP1, GALNT10, FUT7, BMPR2, GALNT3, ALG10, FUT1,
ALG12, MGAT2, TRAK1, ALG10B, ALG14, GALNT2, B3GNT6, IGF1, POGLUT1, MGAT5, GALNT13, ALG5, NUDT14, AQP11, POMGNT2, CSGALNACT1, GALNT18, ATP7A, MAN1C1, RPN1, GAL3ST4, MGAT1, XYLT1

Gene list: Glycoprotein Biosynthetic Process (GO:0009101)
